# Nucleus

Organism: Rattus norvegicus
Source: miEAA, RNALocate mature

microRNAs (20):
rno-miR-1224, rno-miR-133b-5p, rno-miR-1949, rno-miR-196c-5p, rno-miR-224-5p, rno-miR-25-3p, rno-miR-27a-3p, rno-miR-290, rno-miR-328a-5p, rno-miR-34c-3p, rno-miR-3584-5p, rno-miR-3593-3p, rno-miR-365-5p, rno-miR-450a-5p, rno-miR-483-5p, rno-miR-664-1-5p, rno-miR-665, rno-miR-678, rno-miR-758-5p, rno-miR-874-3p
